Organism: Homo sapiens
Source: Rat Genome Database disease ontology annotations
Evidence codes: EXP inferred from experiment; HEP high-throughput expression pattern; IAGP association of genotype and phenotype; IEP expression pattern; IMP mutant phenotype; ISS sequence or structural similarity

Genes annotated directly (24):
- A4GALT (alpha 1,4-galactosyltransferase (P1PK blood group)): EXP from CTD PMID:11482875
- ARID1A (AT-rich interaction domain 1A): EXP from CTD PMID:23143597
- BBC3 (BCL2 binding component 3): EXP from CTD PMID:18573879
- BCL2L2 (BCL2 like 2): IEP PMID:28094768
- BTK (Bruton tyrosine kinase): ameliorates, IMP PMID:30546948 | treatment, HEP PMID:28474336
- CALR (calreticulin): treatment, IMP PMID:10961892; IMP PMID:9858521
- CCT6B (chaperonin containing TCP1 subunit 6B): EXP from CTD PMID:23143597
- CD40 (CD40 molecule): treatment, IMP PMID:9192773
- CD79B (CD79b molecule): treatment, IMP PMID:17374736
- FTCD (formimidoyltransferase cyclodeaminase): EXP from CTD PMID:23143597
- GNA13 (G protein subunit alpha 13): EXP from CTD PMID:23143597
- ID3 (inhibitor of DNA binding 3): EXP from CTD PMID:23143595
- MIR21 (microRNA 21): treatment, IEP PMID:27991481
- MIR23B (microRNA 23b): treatment, IEP PMID:27991481
- MLLT11 (MLLT11 transcription factor 7 cofactor): EXP from CTD PMID:31587870
- MYC (MYC proto-oncogene, bHLH transcription factor): EXP from CTD; IAGP from ClinVar; IAGP from OMIM; 5 more
- PBX1 (PBX homeobox 1): EXP from CTD PMID:17244677
- PC (pyruvate carboxylase): EXP from CTD PMID:23143597
- PIK3R1 (phosphoinositide-3-kinase regulatory subunit 1): EXP from CTD PMID:23143597
- RET (ret proto-oncogene): EXP from CTD PMID:23143597
- SALL3 (spalt like transcription factor 3): EXP from CTD PMID:23143597
- SH2D1A (SH2 domain containing 1A): IAGP from ClinVar PMID:10549287
- SMARCA4 (SWI/SNF related BAF chromatin remodeling complex subunit ATPase 4): EXP from CTD PMID:23143597
- TCF3 (transcription factor 3): EXP from CTD PMID:17244677

Disease: Burkitt lymphoma
A mature B-cell neoplasm of B-cells found in the germinal center.
Identifier: DOID:8584
Synonyms: African lymphoma; BL; Burkitt's Leukemia; Burkitt's Lymphoma; Burkitt's Tumor; Burkitt's tumor or lymphoma
Parent terms: is a Epstein-Barr virus infectious disease; is a mature B-cell neoplasm
